Organism: Nakaseomyces glabratus CBS 138
Source: Gene Ontology annotations
Aspect: cellular component
Evidence codes: IEA electronic annotation

Genes annotated directly (1):
- CAGL0M06875g: part of, IEA

Further genes annotated to more specific terms (3):
CAGL0D02992g CAGL0D02002g CAGL0I08349g

GO term: cyclin-dependent protein kinase holoenzyme complex
Cyclin-dependent protein kinases (CDKs) are enzyme complexes that contain a kinase catalytic subunit associated with a regulatory cyclin partner.
Identifier: GO:0000307
Synonyms: CDK holoenzyme
Parent terms: is a serine/threonine protein kinase complex
Child terms with annotated genes: nuclear cyclin-dependent protein kinase holoenzyme complex (4)
